EYA3 (EYA transcriptional coactivator and phosphatase 3)
Homo sapiens, RegNetwork

Targets (5):
DACH1, SIX1, SIX2, SIX4, SIX5
